microRNA set: NONMMUG011880
Species: Mus musculus
Database: miEAA, NPInter mature

microRNAs (6):
mmu-miR-206-3p, mmu-miR-328-3p, mmu-miR-6382, mmu-miR-6395, mmu-miR-6349, mmu-miR-1a-3p
